Organism: Rattus norvegicus
Source: Rat Genome Database disease ontology annotations
Evidence codes: ISO sequence orthology

Genes annotated directly (1):
- Myh9 (myosin, heavy chain 9): ISO from CTD; ISO from OMIM; ISO from ClinVar PMID:10973259

Disease: autosomal dominant nonsyndromic deafness 17
An autosomal dominant nonsyndromic deafness that is characterized by postlingual onset with high frequency progressive hearing loss and has material basis in mutation in the MYH9 gene on chromosome 22q12.
Identifier: DOID:0110548
Synonyms: autosomal dominant deafness 17; AUTOSOMAL DOMINANT NONSYNDROMIC HEARING LOSS 17; deafness, autosomal dominant nonsyndromic sensorineural 17; DFNA17; late-onset progressive hereditary hearing impairment due to cochleosaccular degeneration
Parent terms: is a autosomal dominant nonsyndromic deafness; is a MYH-9 related disease
